Organism: Xenopus tropicalis
Source: Gene Ontology annotations
Aspect: biological process
Further genes annotated only to more specific terms: 587
Evidence codes: IEA electronic annotation

Genes annotated directly: acts upstream of or within, IEA (12):
- b4galnt1 (beta-1,4-N-acetyl-galactosaminyl transferase 1)
- b4galnt2 (beta-1,4-N-acetyl-galactosaminyl transferase 2)
- dck (deoxycytidine kinase, gene 1)
- gckr (glucokinase regulator)
- gfpt1 (glutamine--fructose-6-phosphate transaminase 1)
- gfpt2 (glutamine-fructose-6-phosphate transaminase 2)
- gpi (glucose-6-phosphate isomerase)
- hexb (hexosaminidase B (beta polypeptide))
- nt5c2 (5'-nucleotidase, cytosolic II)
- nt5dc4 (5'-nucleotidase domain containing 4)
- oga (O-GlcNAcase)
- tk2 (thymidine kinase 2, mitochondrial)

GO term: carbohydrate derivative metabolic process
The chemical reactions and pathways involving carbohydrate derivative.
Identifier: GO:1901135
Synonyms: carbohydrate derivative metabolism
Parent terms: is a metabolic process
Child terms with annotated genes: fructose 6-phosphate metabolic process (4); fructose 2,6-bisphosphate metabolic process (4); aminoglycan metabolic process (47); amino sugar metabolic process (34); pentose-phosphate shunt, oxidative branch (3); glycoprotein metabolic process (262); nucleoside metabolic process (24); nucleotide-sugar metabolic process (27); 2'-deoxyribonucleotide metabolic process (15); glycoside metabolic process (4); glyceraldehyde-3-phosphate metabolic process (7); ribose phosphate metabolic process (147); fructose 1,6-bisphosphate metabolic process (5); beta-D-galactose catabolic process via UDP-galactose, Leloir pathway (3); glucose 6-phosphate metabolic process (22); alditol phosphate metabolic process (7); carbohydrate derivative catabolic process (113); carbohydrate derivative biosynthetic process (424); liposaccharide metabolic process (70)
